Organism: Aspergillus nidulans FGSC A4
Source: Gene Ontology annotations
Aspect: cellular component
Evidence codes: IBA biological aspect of ancestor; IEA electronic annotation

Genes annotated directly (3):
- ANIA_05873 (protein gcpB): is active in, IEA
- AN1361: is active in, IBA
- mipA: is active in, IEA

GO term: interphase microtubule organizing center
A microtubule organizing center found in interphase cells, which organize a longitudinal array of three to five MT bundles from the nuclear envelope during interphase. Each MT bundle is composed of two to seven MTs arranged in an antiparallel configuration, with the dynamic MT plus ends extending toward the cell tips and stable minus ends near the nucleus.
Identifier: GO:0031021
Synonyms: iMTOC; interphase microtubule organising center; interphase MTOC
Parent terms: is a microtubule organizing center
